Organism: Bos taurus
Source: Gene Ontology annotations
Aspect: molecular function
Further genes annotated only to more specific terms: 1668
Evidence codes: IEA electronic annotation

Genes annotated directly (3):
- PCK1 (phosphoenolpyruvate carboxykinase 1): enables, IEA
- PCK2 (phosphoenolpyruvate carboxykinase 2, mitochondrial): enables, IEA
- RRM1 (ribonucleotide reductase catalytic subunit M1): enables, IEA

GO term: purine nucleotide binding
Binding to a purine nucleotide, a compound consisting of a purine nucleoside esterified with (ortho)phosphate.
Identifier: GO:0017076
Parent terms: is a nucleotide binding
Child terms with annotated genes: guanyl nucleotide binding (353); adenyl nucleotide binding (1333); purine deoxyribonucleotide binding (2); purine ribonucleotide binding (1586)
